Organism: Canis lupus familiaris
Source: Gene Ontology annotations
Aspect: biological process
Evidence codes: IBA biological aspect of ancestor; IEA electronic annotation; ISS sequence or structural similarity

Genes annotated directly (2):
- NEU3 (neuraminidase 3): involved in, IEA
- UNC119 (unc-119 lipid binding chaperone): involved in, IBA; IEA; ISS

GO term: negative regulation of clathrin-dependent endocytosis
Any process that stops, prevents or reduces the frequency, rate or extent of clathrin-mediated endocytosis.
Identifier: GO:1900186
Synonyms: down regulation of clathrin coated pit-dependent endocytosis; down regulation of clathrin-dependent endocytosis; down regulation of clathrin-mediated endocytosis; down-regulation of clathrin coated pit-dependent endocytosis; down-regulation of clathrin-dependent endocytosis; down-regulation of clathrin-mediated endocytosis
Parent terms: is a negative regulation of receptor-mediated endocytosis; is a regulation of clathrin-dependent endocytosis
Regulates: negatively regulates clathrin-dependent endocytosis
